# CAAGGAA

Organism: Homo sapiens
Source: miEAA, miRBase Seed family mature

microRNAs (1):
- hsa-miR-6830-5p
